Organism: Mus musculus (genes given as human orthologs)
Source: Harmonizome dataset MPO Gene-Phenotype Associations
Set type: phenotype
Association: gene-phenotype associations from phenotyping studies of knockout mice
Measurement: association by various assays depending on phenotype

Genes (16):
UPK2, UMOD, ADCY6, SLC4A11, SLC12A3, STK39, CLDN7, ADAMTS1, AKR1B1, TGFB1, CLDN4, WNK4, SLC5A2, KCNK5, SPP1, TFCP2L1

Gene list: abnormal urine chloride ion level
any change in the amount of chloride ion in the urine (Mammalian Phenotype Ontology, MP_0011458)
Link: http://www.informatics.jax.org/searches/Phat.cgi?id=MP:0011458
